Organism: Homo sapiens
Source: Harmonizome dataset GAD Gene-Disease Associations
Set type: disease
Association: gene-disease associations curated from genetic association studies
Measurement: genetic association by data aggregation from genome-wide association and other genetic association studies

Genes (24):
- ATP6V0A4 (ATPase H+ transporting V0 subunit a4)
- CYP2D6 (cytochrome P450 family 2 subfamily D member 6 (gene/pseudogene))
- GPM6B (glycoprotein M6B)
- HBB (hemoglobin subunit beta)
- HBS1L (HBS1 like translational GTPase)
- KCNK6 (potassium two pore domain channel subfamily K member 6)
- MBL2 (mannose binding lectin 2)
- MCC (MCC regulator of Wnt signaling pathway)
- MYB (MYB proto-oncogene, transcription factor)
- PHEX (phosphate regulating endopeptidase X-linked)
- SAR1A (secretion associated Ras related GTPase 1A)
- SELENOI (selenoprotein I)
- TOX (thymocyte selection associated high mobility group box)
- TRIM21 (tripartite motif containing 21)
- UGT1A1 (UDP glucuronosyltransferase family 1 member A1)
- UGT1A10 (UDP glucuronosyltransferase family 1 member A10)
- UGT1A3 (UDP glucuronosyltransferase family 1 member A3)
- UGT1A4 (UDP glucuronosyltransferase family 1 member A4)
- UGT1A5 (UDP glucuronosyltransferase family 1 member A5)
- UGT1A6 (UDP glucuronosyltransferase family 1 member A6)
- UGT1A7 (UDP glucuronosyltransferase family 1 member A7)
- UGT1A8 (UDP glucuronosyltransferase family 1 member A8)
- UGT1A9 (UDP glucuronosyltransferase family 1 member A9)
- UGT2B7 (UDP glucuronosyltransferase family 2 member B7)

Set: anemia, sickle cell
